Organism: Homo sapiens
Source: Orphanet rare diseases and associated genes

Associated genes (1):
- TET3 (tet methylcytosine dioxygenase 3): disease-causing germline mutation(s), PMID:31928709 PMID:34750377

Disease: Intellectual disability-facial dysmorphism-joint hypermobility-hearing loss syndrome
Identifier: ORPHA:684216
Parent terms: is a Multiple congenital anomalies/dysmorphic syndrome-intellectual disability; is a Rare syndromic genetic deafness; is a Monogenic disease with epilepsy; is a Genetic multiple congenital anomalies/dysmorphic syndrome-intellectual disability
